HO-1-u-1
Homo sapiens, Harmonizome dataset Sanger Dependency Map Cancer Cell Line Proteomics

cell line derived from Oral Cavity Carcinoma Tumour (Cell Model Passports, SIDM00591)

Link: https://cellmodelpassports.sanger.ac.uk/passports/SIDM00591
Set type: cell line
Association: gene-cell line associations by differential expression of genes across cell lines
Measurement: protein expression by mass spectrometry

Higher abundance (98):
SLIRP HNRNPA3 PYCR2 TCF12 CCDC47 RIF1 LRPPRC MRPL12 HSPE1 AGPS SDHA KRT13 PHF2 MRRF METTL9 ANKMY2 HNRNPF MED19 ATAD1 NAT10 DNAJC3 ALG2 NUP37 HDDC2 SLC27A4
SNRPB2 USP36 PPIF ANXA11 SRGAP2 USP24 CNTN1 FGFBP1 ABHD12 TRABD RAE1 MICAL1 UBE3C CALCOCO2 NUB1 ELP2 ADH1C C12orf43 XRN2 RANBP2 EBNA1BP2 EIF4ENIF1 PES1 CDK12 CUX1
CNPY3 PRKRA KDM4A HSCB KRT17 MRPL53 BRIX1 UBXN4 MET NADK2 ITM2B PRPF40A NAA25 MCU ZFR TMOD1 NUF2 TLK2 AKAP1 ATL2 MTDH MGME1 AMOT AFG2A MTCH2
PDE4DIP SEC62 TRPM4 TPD52L1 PTBP3 SURF6 NUP98 NFU1 NOLC1 SERINC1 CPSF2 NES DDRGK1 NUP43 SNRPA1 TACO1 WDR5 TPRN KRT5 ALYREF SYNE1 MRPL10 NDUFS6

Lower abundance (99):
- ABCG2 (ATP binding cassette subfamily G member 2 (JR blood group))
- ACTA2 (actin alpha 2, smooth muscle)
- ADI1 (acireductone dioxygenase 1)
- ANKRD17 (ankyrin repeat domain 17)
- APPL1 (adaptor protein, phosphotyrosine interacting with PH domain and leucine zipper 1)
- BLOC1S1 (biogenesis of lysosomal organelles complex 1 subunit 1)
- BTAF1 (B-TFIID TATA-box binding protein associated factor 1)
- CACUL1 (CDK2 associated cullin domain 1)
- CBLL1 (Cbl proto-oncogene like 1)
- CCDC22 (CCC complex scaffolding subunit CCDC22)
- CCDC43 (coiled-coil domain containing 43)
- CCND1 (cyclin D1)
- CDK5 (cyclin dependent kinase 5)
- CIROZ (ciliated left-right organizer protein containing ZP-N domains)
- CMPK2 (cytidine/uridine monophosphate kinase 2)
- CNST (consortin, connexin sorting protein)
- COPS2 (COP9 signalosome subunit 2)
- COX19 (cytochrome c oxidase assembly factor COX19)
- CREBZF (CREB/ATF bZIP transcription factor)
- DCBLD2 (discoidin, CUB and LCCL domain containing 2)
- DDAH2 (DDAH family member 2, ADMA-independent)
- DHRS1 (dehydrogenase/reductase 1)
- DNAJC13 (DnaJ heat shock protein family (Hsp40) member C13)
- EML2 (EMAP like 2)
- ENOPH1 (enolase-phosphatase 1)
- EPB41L2 (erythrocyte membrane protein band 4.1 like 2)
- ERAP1 (endoplasmic reticulum aminopeptidase 1)
- F2 (coagulation factor II, thrombin)
- FN3KRP (fructosamine 3 kinase related protein)
- FOSL2 (FOS like 2, AP-1 transcription factor subunit)
- FTO (FTO alpha-ketoglutarate dependent dioxygenase)
- GABPA (GA binding protein transcription factor subunit alpha)
- GAS7 (growth arrest specific 7)
- GINS1 (GINS complex subunit 1)
- GOSR2 (golgi SNAP receptor complex member 2)
- GPATCH8 (G-patch domain containing 8)
- GTF2A1 (general transcription factor IIA subunit 1)
- HAUS6 (HAUS augmin like complex subunit 6)
- HEATR5B (HEAT repeat containing 5B)
- HMCES (5-hydroxymethylcytosine binding, ES cell specific)
- HMMR (hyaluronan mediated motility receptor)
- HSBP1 (heat shock factor binding protein 1)
- IL1RAP (interleukin 1 receptor accessory protein)
- IMPA1 (inositol monophosphatase 1)
- KIF16B (kinesin family member 16B)
- LOC105371242
- LRRK1 (leucine rich repeat kinase 1)
- LZIC (leucine zipper and CTNNBIP1 domain containing)
- MBD1 (methyl-CpG binding domain protein 1)
- MED25 (mediator complex subunit 25)
- MEN1 (menin 1)
- MON2 (MON2 regulator of endosome-to-Golgi trafficking)
- MTHFS (methenyltetrahydrofolate synthetase)
- MUC4 (mucin 4, cell surface associated)
- MVD (mevalonate diphosphate decarboxylase)
- MXRA7 (matrix remodeling associated 7)
- MYO5C (myosin VC)
- NEK7 (NIMA related kinase 7)
- NOMO1 (NODAL modulator 1)
- NR2F6 (nuclear receptor subfamily 2 group F member 6)
- NRF1 (nuclear respiratory factor 1)
- PEF1 (penta-EF-hand domain containing 1)
- PIP4K2A (phosphatidylinositol-5-phosphate 4-kinase type 2 alpha)
- PLD2 (phospholipase D2)
- PLEKHM1 (pleckstrin homology and RUN domain containing M1)
- PLPP6 (phospholipid phosphatase 6)
- POLR3A (RNA polymerase III subunit A)
- PSMG3 (proteasome assembly chaperone 3)
- PTP4A2 (protein tyrosine phosphatase 4A2)
- PTPRU (protein tyrosine phosphatase receptor type U)
- RAB3GAP2 (RAB3 GTPase activating non-catalytic protein subunit 2)
- RAB8B (RAB8B, member RAS oncogene family)
- RHEB (Ras homolog, mTORC1 binding)
- RNF126 (ring finger protein 126)
- RPTOR (regulatory associated protein of MTOR complex 1)
- RWDD4 (RWD domain containing 4)
- SAR1B (secretion associated Ras related GTPase 1B)
- SNAPIN (SNAP associated protein)
- SNX27 (sorting nexin 27)
- SORBS1 (sorbin and SH3 domain containing 1)
- SOX6 (SRY-box transcription factor 6)
- SRGAP1 (SLIT-ROBO Rho GTPase activating protein 1)
- TACC3 (transforming acidic coiled-coil containing protein 3)
- TBCD (tubulin folding cofactor D)
- TGFB1I1 (transforming growth factor beta 1 induced transcript 1)
- THOC1 (THO complex subunit 1)
- THUMPD3 (THUMP domain 3 tRNA guanosine methyltransferase)
- TIMP1 (TIMP metallopeptidase inhibitor 1)
- TMEM167A (transmembrane protein 167A)
- TRIQK (triple QxxK/R motif containing)
- TUBB8 (tubulin beta 8 class VIII)
- UBE2B (ubiquitin conjugating enzyme E2 B)
- UBL7 (ubiquitin like 7)
- UBQLN4 (ubiquilin 4)
- USP37 (ubiquitin specific peptidase 37)
- VIL1 (villin 1)
- VPS52 (VPS52 subunit of GARP complex)
- ZMYM3 (zinc finger MYM-type containing 3)
- ZMYND11 (zinc finger MYND-type containing 11)
